# PD217088

Organism: Homo sapiens
Source: Probes & Drugs

Targets (4):
- CA2 (carbonic anhydrase 2): biochemical pActivity 8.24
- CA14 (carbonic anhydrase 14): biochemical pActivity 8.1
- CA1 (carbonic anhydrase 1): biochemical pActivity 7.73
- CA9 (carbonic anhydrase 9): biochemical pActivity 8.19
